Organism: Homo sapiens
Source: Harmonizome dataset GeneSigDB Published Gene Signatures
Set type: PubMedID
Association: gene-PubMedID associations by PubMedID of publication reporting gene signature
Measurement: association by data aggregation

Genes (33):
WHRN, ACYP2, NQO1, AK1, CIRBP, DCTD, HPSE, TMEM14A, HS3ST5, PRTN3, EGR1, VDR, ACKR3, NMNAT3, S100A3, MGP, PWWP3B, SAYSD1, TEX11, CSN3, DENND2A, ACTB, STOX2, CRABP1, SPRY4,
MMP13, HES1, SPDYA, TACC2, MYOT, PDLIM5, SLC25A30, SYT17

Gene set: 19914252-Table1
Study: PMID:19914252
Link: http://genesigdb.org/genesigdb/signaturedetail.jsp?signatureId=19914252-Table1
